# developmental defect of the eye

Organism: Homo sapiens
Source: GenCC gene-disease validity submissions

Genes (1):
- ARHGAP35 (Rho GTPase activating protein 35): strong (autosomal dominant, PanelApp Australia) PMID:36450800

Identifier: MONDO:0020145
